Organism: Homo sapiens
Source: Human Phenotype Ontology gene annotations

Genes with this phenotype in their diseases (15):
- MT-TL2 (mitochondrially encoded tRNA leucine 2 (CUN)): Alternating hemiplegia of childhood (ORPHA:2131, frequent)
- ATP1A2 (ATPase Na+/K+ transporting subunit alpha 2): Alternating hemiplegia of childhood (ORPHA:2131, frequent)
- SLC1A3 (solute carrier family 1 member 3): Alternating hemiplegia of childhood (ORPHA:2131, frequent)
- ACTA2 (actin alpha 2, smooth muscle): multisystemic smooth muscle dysfunction syndrome (OMIM:613834, 5/5)
- CACNA1A (calcium voltage-gated channel subunit alpha1 A): Alternating hemiplegia of childhood (ORPHA:2131, frequent)
- PEX10 (peroxisomal biogenesis factor 10): Autosomal recessive ataxia due to PEX10 deficiency (ORPHA:247815, occasional)
- MYL9 (myosin light chain 9): megacystis-microcolon-intestinal hypoperistalsis syndrome 4 (OMIM:619365, 1/1)
- MYH11 (myosin heavy chain 11): megacystis-microcolon-intestinal hypoperistalsis syndrome 2 (OMIM:619351, 1/1)
- OSTM1 (osteoclastogenesis associated transmembrane protein 1): autosomal recessive osteopetrosis 5 (OMIM:259720, 1/1)
- ATP1A3 (ATPase Na+/K+ transporting subunit alpha 3): Alternating hemiplegia of childhood (ORPHA:2131, frequent)
- TMEM53 (transmembrane protein 53): craniotubular dysplasia, Ikegawa type (OMIM:619727, 1/5)
- SLC2A1 (solute carrier family 2 member 1): Alternating hemiplegia of childhood (ORPHA:2131, frequent)
- RHOBTB2 (Rho related BTB domain containing 2): Alternating hemiplegia of childhood (ORPHA:2131, frequent)
- SCN2A (sodium voltage-gated channel alpha subunit 2): Alternating hemiplegia of childhood (ORPHA:2131, frequent)
- LOXL1 (lysyl oxidase like 1): exfoliation syndrome (OMIM:177650)

Phenotype: Mydriasis
Abnormal dilatation of the iris.
Identifier: HP:0011499
Synonyms: Dilated pupil
Parent terms: is a Abnormal pupillary function
